microRNA: mmu-miR-1193-5p
Species: Mus musculus
Database: DIANA-TarBase v9

Targets supported by HITS-CLIP (11):
Atf4 Ccn2 Ckap5 Kat7 Ldlr Nfil3 Suco Thoc1 Trio Trp53inp1 Tspyl3
